# CBLL2 (Cbl proto-oncogene like 2)

Organism: Homo sapiens
Source: TransmiR v3, ChIP-seq

Level 1: binding at a predicted promoter (2):
hsa-mir-12136, hsa-mir-8089

Level 2: binding at a promoter supported by high-throughput data (1):
- hsa-mir-6866
